Organism: Homo sapiens
Source: Harmonizome dataset GeneRIF Biological Term Annotations
Set type: biological term
Association: gene-biological term associations from literature-supported statements describing functions of genes
Measurement: association by literature curation

Genes (109):
ABCB1, ABHD12, ADCYAP1, ADIPOQ, AFP, AKR1B10, ALK, AMACR, AMH, ANGPTL4, B2M, BCL2, BMAL1, BMP2, BRAF, BRCA1, BRCA2, CALCA, CAPN3, CASP3, CASP8, CASR, CCL21, CCNB1, CCR7,
CD44, CD8A, CDH1, CDK1, CETP, CFH, CGN, CKS1B, CKS1BP7, CLDN4, COPS2, CRP, CRY2, CTSL, CTSS, CYP21A2, CYP2C19, DLEC1, EML4, ERCC1, ESR1, F5, FAS, FFAR4, FOXO3,
GATA4, HDAC2, HIF1A, HTR2A, HTT, ID1, IGFBP3, IL6, KCNJ11, KLK10, MCM6, MIR191, MIR34A, MIR34B, MIR34C, MLH1, MMP12, MTMR8, MUC1, MUC16, NEWENTRY, NKX2-5, NOD2, NOS3, NPPB,
NPPC, NUCLEOLIN, PCSK1, PER2, PER3, PLK1, PRKAR1A, PRKCD, PRPH2, PTH, PTHLH, RBM20, RIGI, RPA1, RRM1, SAT1, SERPINE1, SGCE, SLC2A9, SLCO1B1, SLCO1B3, SNCA, SOD1, SPOP, SPP1,
SSBP1, TCF3, TINF2, TP53, TREM1, TRO, UBE2C, VEGFA, WASHC5

Set: underwent
